growth cone membrane
Homo sapiens, Gene Ontology annotations

The portion of the plasma membrane surrounding a growth cone.

Identifier: GO:0032584
Parent terms: is a cellular anatomical structure; part of plasma membrane; part of growth cone
Aspect: cellular component
Evidence codes: IBA biological aspect of ancestor; IEA electronic annotation; ISS sequence or structural similarity

Genes annotated directly (3):
- ZFYVE27 (zinc finger FYVE-type containing 27): is active in, IBA | located in, ISS; IEA
- EXOC4 (exocyst complex component 4): is active in, IBA | located in, IEA
- LAMP5 (lysosome associated membrane protein 5): located in, ISS; IEA

Genes annotated directly: located in, IEA (5):
EXOC7, FLRT3, GAP43, NECTIN1, TRPV2
